Disease: bone resorption disease
Species: Danio rerio
Database: Alliance of Genome Resources disease annotations
Description: A bone remodeling disease that results in an abnormal decrease of bone density or mass.
Identifier: DOID:0080011
Synonyms: Bone Resorption; Bone Resorptions; Osteoclastic Bone Loss; Osteoclastic Bone Losses
Parent terms: is a bone disease; is a bone remodeling disease
Child terms with annotated genes: cherubism (1); osteoporosis (91); Osteolysis (8)
Evidence codes: IEA electronic annotation

Associated genes (14):
- il10 (interleukin 10): marker via orthology, IEA based on Il10 (Rno)
- ctsk (cathepsin K): marker via orthology, IEA based on Ctsk (Rno)
- mmp2 (matrix metallopeptidase 2): marker via orthology, IEA based on Mmp2 (Rno) | implicated via orthology, IEA based on MMP2 (Hsa)
- acp5b (acid phosphatase 5, tartrate resistant b): marker via orthology, IEA based on Acp5 (Rno)
- itgav (integrin subunit alpha V): marker via orthology, IEA based on Itgav (Rno)
- mmp9 (matrix metallopeptidase 9): marker via orthology, IEA based on Mmp9 (Rno)
- il1b (interleukin 1, beta): marker via orthology, IEA based on Il1b (Rno)
- agtr1b (angiotensin II receptor, type 1b): marker via orthology, IEA based on Agtr1a (Rno)
- il6 (interleukin 6 (interferon, beta 2)): marker via orthology, IEA based on Il6 (Rno)
- vtna (vitronectin a): marker via orthology, IEA based on Vtn (Rno)
- agtr2 (angiotensin II receptor, type 2): marker via orthology, IEA based on Agtr2 (Rno)
- pparg (peroxisome proliferator-activated receptor gamma): marker via orthology, IEA based on Pparg (Rno)
- tnfa (tumor necrosis factor a (TNF superfamily, member 2)): marker via orthology, IEA based on Tnf (Rno)
- acp5a (acid phosphatase 5, tartrate resistant a): marker via orthology, IEA based on Acp5 (Rno)

Further genes annotated to more specific terms (93):
ar atp6v1h banf1 baxa bcl2a bglap bglapl bmp15 bmp2a bmp2b calcr cftr ciita col1a1a col1a1b col1a2 copb2 cxcr4a cxcr4b cyp17a1 cyp17a2 cyp19a1a cyp19a1b esr1 esr2a
esr2b fgf23 foxl1 gc gh1 ghra ghrb golm1 gsr gstp1.1 gstp1.2 hif1aa hif1ab id4 ifngr1l igf1 igf1ra igf1rb igf2a igf2b igfbp3 il1fma irak3 irs2a lepa
lepb lepr lmna lrp5 mafba mafbb mapk14a mapk14b mmp14a mmp14b mtnr1aa mtnr1ab myca mycb nfatc1 nherf1a nherf1b notch2 nrip1a nrip1b pcna pdlim4 pls3 ptger4a pth1a
pth1b ptk2ba ptk2bb runx2a sh3bp2 slc10a7 slc34a1a slc34a1b slc6a14 sod2 tgfb1a tnfrsf11a tnfrsf11b tnfrsf1b tnfsf11 vdra vdrb zgc:153993
